ZNF471 (zinc finger protein 471)
Homo sapiens, ChEA3 tissue library, brain

Content: genes co-expressed with the factor in samples of this tissue

Co-expressed genes (300):
FRK, ASTN2, NOPCHAP1, KYNU, RPAP2, MIPOL1, FAM241A, RP11-536C10.3, ADAM32, FCRL5, FBXO15, XAF1, MYLK3, FSIP2, FAM228B, TMEM212, SPTLC3, SHISA9, INTU, HTN1, SZT2, REXO1L1P, CFAP69, SULT1B1, ADAMTSL3,
CCDC144A, ZC3H11D, ANKRD36C, SFT2D2, SOD2, CFLAR, CYP3A5, WDPCP, KIAA1328, MAB21L3, ODF2L, HLA-DQA1, TIGD1, KLRD1, CCDC144BP, ZSCAN30, CLN5, BLOC1S6, ATP9B, TRAPPC3L, ACOT11, REL, ANKRD36, KCNE4, TBC1D8B,
ANKRD36B, CYSLTR1, NEDD4, TCAF2, MORC4, ATXN3, TMEM45A, CCDC125, RP11-749H20.3, CCDC122, PARP15, ATP10B, RASEF, KPNA5, TPH2, AL023806.1, ERVW-1, GADL1, FAM153B, PNISR, AHI1, CCDC88A, ABCA9, TFPI, AP002962.1,
BDP1, NXNL2, ARHGAP15, POTEC, POLR2J3, C4BPB, DMAC1P1, PLEKHA5, B4GALNT2, CCDC144CP, ANKRD20A5P, ZNF37A, CCDC169, GOLGA8A, NPIPB5, CAPS2, SPATA6L, MAGI2, CYP46A1, PGM5P2, RDH16, RBM25, ABCA6, OPHN1, CCDC30,
STK3, RP11-124L9.2, ABCC9, AKR1B15, ASB3, CSPG4P12, CCDC90B, PEAK1, ZNF37BP, ANKRD20A2P, SLFN12L, EPPIN, CYB5R4, HYDIN2, TMEM182, RNPC3, LUC7L3, RP11-455G16.1, ANKRD36BP2, PUS7L, ABO, DNAJC10, AP000769.1, ANKRD26, TTN,
ZNF638, PCDHA4, TOGARAM2, GOLGA8B, FAM153A, CATSPER2, CFAP54, IGFL4, TPTEP1, DMD, WTIP, POU2AF1, HLA-V, LINC02898, ANKRD20A1, ACSM2A, PCNT, SLC22A24, SHPRH, TAC4, MTRFR, DELEC1, RP1-130L23.1, RSRP1, ALPK1,
ZNF519, AC008072.1, ORC4, RP5-926E3.1, APOL4, CSMD1, SRD5A1, SPINK9, CPLANE1, MPV17L, HTN3, RP1-76C18.1, CEP290, HTRA4, SLC22A25, RP11-153M7.3, UGGT2, CHD9, TBC1D32, ANKRD20A3P, UNC80, GBP4, KCNV1, LDHAL6CP, ANKRD26P3,
RP11-484L7.2, CSPP1, RP11-216M21.1, FMO5, ANKRD30BL, PCLO, CTD-2554C21.2, FAM153CP, USP17L2, LST1, MROH7, GALR1, TECRL, CCDC171, DLGAP2, EFHC1, TMC2, GPS2P2, AL596220.1, HELB, EFCAB6, LCLAT1, GLB1L3, MYORG, UBE3A,
DPY19L2P1, RGPD5, BAZ2B, TEX35, MCTP2, CCDC180, SCART1, USP17L24, USP17L25, USP17L26, SPP2, MCF2L2, KMT2E, LRRK1, IMPDH1P11, USP17L11, ZDHHC11B, NAV3, DYNAP, RP11-10G15.4, RP11-453N18.1, NPIPA7, COL24A1, CCDC57, ZNF670-ZNF695,
GSTO2, TAOK3, ZNF292, JMJD1C, ERC2, CH17-472G23.4, EYS, KLF8, SLC22A8, BMS1P1, ASPA, CCDC66, DGKA, RP11-556G22.1, MFAP1P1, ANKRD20A19P, CHD5, CCPG1, ARID4A, SNX18P4, EFCAB3, INSL6, NTRK3, EML6, OPRM1,
RP13-36G14.3, CACNG8, R3HDM1, KCNK6, REV3L, SLC14A2, SRSF11, KMT2C, KIR3DX1, MTUS2, SREK1, HSD17B2, TBC1D8, SMG1, OLA1P3, PPFIA2, ZNF562, SHC4, CCSER1, RP11-47I22.4, N4BP2L2, MBD5, RP11-118G23.4, TNRC18P1, AP000438.4,
WHAMMP3, NEMF, HHLA1, PPP1R12A, AC024560.3, RUFY2, SLC2A11, CLK4, JAKMIP3, AC026369.1, DNM1P51, USP8, SYTL2, MUC20, OPRD1, CPN2, CDC42BPA, SKINT1L, ANKRD30B, NPAP1, DENND3, RSF1, ACSM2B, ANKRD12, RP11-307A17.2
